# ACTB

Organism: Homo sapiens
Source: miEAA, miRTarBase mature

microRNAs (107):
hsa-miR-8063 hsa-let-7c-5p hsa-miR-6772-5p hsa-miR-4665-5p hsa-miR-5010-5p hsa-miR-4525 hsa-miR-329-5p hsa-miR-218-5p hsa-let-7b-5p hsa-miR-4748 hsa-miR-5195-3p hsa-miR-6876-3p hsa-miR-6738-3p hsa-miR-4464 hsa-let-7a-5p hsa-miR-4328 hsa-miR-525-3p hsa-miR-412-3p hsa-miR-626 hsa-miR-4477a hsa-miR-455-3p hsa-miR-7-2-3p hsa-miR-3912-3p hsa-miR-100-5p hsa-miR-4260
hsa-miR-3613-3p hsa-miR-33b-5p hsa-miR-1-3p hsa-miR-3680-3p hsa-miR-6751-5p hsa-miR-3176 hsa-miR-1295a hsa-miR-3973 hsa-miR-216a-5p hsa-miR-196a-5p hsa-miR-506-3p hsa-miR-493-5p hsa-miR-6510-3p hsa-miR-326 hsa-miR-484 hsa-miR-744-5p hsa-miR-124-3p hsa-miR-6872-3p hsa-miR-92a-3p hsa-miR-3529-3p hsa-miR-450a-2-3p hsa-miR-145-5p hsa-miR-1307-3p hsa-miR-7-1-3p hsa-miR-4699-5p
hsa-miR-192-3p hsa-miR-4324 hsa-miR-5572 hsa-miR-7111-5p hsa-miR-937-5p hsa-miR-544a hsa-miR-507 hsa-miR-382-3p hsa-miR-644a hsa-miR-320a-3p hsa-let-7i-3p hsa-miR-493-3p hsa-miR-6870-5p hsa-miR-548bb-3p hsa-miR-378a-3p hsa-miR-7109-5p hsa-miR-450b-5p hsa-miR-3611 hsa-miR-548l hsa-miR-5698 hsa-miR-548t-3p hsa-miR-5681a hsa-miR-222-3p hsa-miR-548ac hsa-miR-16-5p
hsa-miR-548z hsa-miR-544b hsa-miR-1275 hsa-miR-19b-3p hsa-miR-432-3p hsa-miR-548h-3p hsa-miR-548n hsa-miR-548aa hsa-miR-548d-3p hsa-miR-6507-3p hsa-miR-548ap-3p hsa-miR-520g-3p hsa-miR-4698 hsa-miR-93-3p hsa-miR-191-3p hsa-miR-605-5p hsa-miR-33a-5p hsa-miR-1303 hsa-miR-4289 hsa-miR-6803-5p hsa-miR-221-3p hsa-miR-4723-5p hsa-miR-1200 hsa-miR-19a-3p hsa-miR-5702
hsa-miR-324-5p hsa-miR-4282 hsa-miR-127-5p hsa-miR-557 hsa-miR-524-3p hsa-miR-6870-3p hsa-miR-520h
